# RNA exonuclease activity

Organism: Sus scrofa
Source: Gene Ontology annotations
Aspect: molecular function
Evidence codes: IEA electronic annotation

Catalysis of the sequential cleavage of mononucleotides from a free 5' or 3' terminus of an RNA molecule.

Genes annotated directly (1):
- CNOT6 (CCR4-NOT transcription complex subunit 6): enables, IEA

Further genes annotated to more specific terms (32):
- A0A287A5G4
- CNOT1 (CCR4-NOT transcription complex subunit 1)
- CNOT6L (CCR4-NOT transcription complex subunit 6 like)
- CNOT7 (CCR4-NOT transcription complex subunit 7)
- CNOT8 (CCR4-NOT transcription complex subunit 8)
- DCP2 (decapping mRNA 2)
- DIS3 (DIS3 homolog, exosome endoribonuclease and 3'-5' exoribonuclease)
- DIS3L (DIS3 like exosome 3'-5' exoribonuclease)
- DIS3L2 (DIS3 like 3'-5' exoribonuclease 2)
- ERI1 (exoribonuclease 1)
- ERI2 (ERI1 exoribonuclease family member 2)
- ERI3 (ERI1 exoribonuclease family member 3)
- EXD2 (exonuclease 3'-5' domain containing 2)
- EXOSC10 (exosome component 10)
- HELZ2 (helicase with zinc finger 2)
- ISG20 (interferon stimulated exonuclease gene 20)
- ISG20L2 (interferon stimulated exonuclease gene 20 like 2)
- MYG1 (MYG1 exonuclease)
- NOCT (nocturnin)
- PAN2 (poly(A) specific ribonuclease subunit PAN2)
- PAN3 (poly(A) specific ribonuclease subunit PAN3)
- PARN (poly(A)-specific ribonuclease)
- PDE12 (phosphodiesterase 12)
- PLD3 (phospholipase D family member 3)
- PNLDC1 (PARN like ribonuclease domain containing exonuclease 1)
- PNPT1 (polyribonucleotide nucleotidyltransferase 1)
- REXO2 (RNA exonuclease 2)
- SUPV3L1 (Suv3 like RNA helicase)
- TOE1 (target of EGR1, exonuclease)
- USB1 (U6 snRNA biogenesis phosphodiesterase 1)
- XRN1 (5'-3' exoribonuclease 1)
- XRN2 (5'-3' exoribonuclease 2)

Identifier: GO:0004532
Synonyms: exoribonuclease activity
Parent terms: is a exonuclease activity; is a RNA nuclease activity
Child terms with annotated genes: RNA exonuclease activity, producing 5'-phosphomonoesters (33)
